Organism: Rattus norvegicus
Source: Rat Genome Database disease ontology annotations
Evidence codes: IMP mutant phenotype; ISO sequence orthology

Genes annotated directly (5):
- Ccl2 (C-C motif chemokine ligand 2): ISO PMID:19444976
- F8 (coagulation factor VIII): treatment, IMP PMID:31899798
- F8em1Sage: treatment, IMP PMID:31899798
- F8<em1Mcwi>: treatment, IMP PMID:31899798
- Il6 (interleukin 6): treatment, ISO PMID:23413986

Disease: hemarthrosis
Bleeding into the joints. It may arise from trauma or spontaneously in patients with hemophilia.
Identifier: DOID:801
Synonyms: Hemarthroses
Parent terms: is a arthropathy; is a Hemorrhage
Child terms with annotated genes: Hemophilic Arthropathy (2)
